# spinal cord motor neuron differentiation

Organism: Gallus gallus
Source: Gene Ontology annotations
Aspect: biological process
Evidence codes: IEP expression pattern

The process in which neuroepithelial cells in the ventral neural tube acquire specialized structural and/or functional features of motor neurons. Motor neurons innervate an effector (muscle or glandular) tissue and are responsible for transmission of motor impulses from the brain to the periphery. Differentiation includes the processes involved in commitment of a cell to a specific fate.

Genes annotated directly (3):
- LHX9 (LIM homeobox 9): involved in, IEP PMID:19545367
- LHX1 (LIM homeobox 1): involved in, IEP PMID:19545367
- ALDH1A2 (aldehyde dehydrogenase 1 family member A2): involved in, IEP PMID:9727493

Further genes annotated to more specific terms (4):
- MNR2 (homeodomain protein)
- LMO4 (LIM domain only 4)
- TBX20 (T-box 20)
- MNX1 (motor neuron and pancreas homeobox 1)

Identifier: GO:0021522
Parent terms: is a cell differentiation in spinal cord; is a central nervous system neuron differentiation; part of ventral spinal cord development
Child terms with annotated genes: spinal cord motor neuron cell fate specification (3); visceral motor neuron differentiation (1)
